Organism: Xenopus tropicalis
Source: Alliance of Genome Resources disease annotations
Evidence codes: IEA electronic annotation

Associated genes (1):
- ywhaz (tyrosine 3-monooxygenase/tryptophan 5-monooxygenase activation protein zeta): implicated via orthology, IEA based on YWHAZ (Hsa)

Disease: Popov-Chang syndrome
An autosomal dominant intellectual developmental disorder characterized by global developmental delay and impaired intellectual development with poor or absent speech that has material basis in heterozygous mutation in the YWHAZ gene on chromosome 8q22.
Identifier: DOID:0070709
Synonyms: NEDISDF; neurodevelopmental disorder with impaired speech and dysmorphic features; POPCHAS
Parent terms: is a autosomal dominant intellectual developmental disorder; is a speech disorder
